Organism: Saccharomyces cerevisiae S288C
Source: Gene Ontology annotations
Aspect: molecular function
Evidence codes: IDA direct assay

Genes annotated directly (1):
- MGM1 (dynamin-related GTPase MGM1): enables, IDA PMID:19752025; IDA PMID:31292547; IDA PMID:32041880

GO term: GTPase-dependent fusogenic activity
A GTPase activity that mediates the joining of two lipid bilayers to form a single membrane.
Identifier: GO:0140523
Synonyms: membrane fusion GTPase activity
Parent terms: is a GTPase activity; is a fusogenic activity
